microRNA set: RPUSD3
Species: Homo sapiens
Database: miEAA, NPInter mature

microRNAs (13):
hsa-miR-96-5p, hsa-miR-6504-3p, hsa-miR-485-3p, hsa-miR-3064-3p, hsa-miR-423-5p, hsa-miR-296-3p, hsa-miR-149-3p, hsa-miR-3184-3p, hsa-miR-182-3p, hsa-miR-3139, hsa-miR-708-3p, hsa-miR-1271-3p, hsa-miR-28-3p
